ATP levels reduced WBPhenotype:0001575
Caenorhabditis elegans, WormEnrichr library Phenotypes WormBase 2018

Set type: genes associated with a phenotype

Genes (26):
- atp-3 (Oligomycin sensitivity conferral protein)
- C29E6.8 (ncRNA)
- coq-1 (All trans-polyprenyl-diphosphate synthase PDSS1)
- cox-5B (COX5B-domain-containing protein)
- cyc-1 (Cytochrome c domain-containing protein)
- daf-16 (Forkhead box protein O)
- drp-1 (Dynamin-1-like protein drp-1)
- F48E8.3 (fumarate reductase (NADH))
- fbxl-3 (Putative RNA-binding protein EEED8.10)
- frh-1 (Frataxin, mitochondrial)
- hsp-6 (Heat shock protein hsp-6)
- ints-6 (VWFA domain-containing protein)
- isp-1 (Cytochrome b-c1 complex subunit Rieske, mitochondrial)
- mev-1 (Succinate dehydrogenase cytochrome b560 subunit, mitochondrial)
- mir-124 (ncRNA)
- nuo-6 (NADH dehydrogenase)
- phb-1 (Mitochondrial prohibitin complex protein 1)
- phb-2 (Mitochondrial prohibitin complex protein 2)
- pink-1 (Serine/threonine-protein kinase pink-1, mitochondrial)
- sdha-2 (Succinate dehydrogenase)
- sdhb-1 (Succinate dehydrogenase)
- sdhd-1 (Putative succinate dehydrogenase)
- T02H6.11 (Cytochrome b-c1 complex subunit 7)
- trpa-1 (Ion transport domain-containing protein;Transient receptor potential cation channel subfamily A member 1 homolog)
- utp-20 (DRIM domain-containing protein)
- wrn-1 (ATP-dependent helicase wrn-1)
